HSPA8
Homo sapiens, Enrichr library BioPlex 2017

Set type: proteins that physically interact with the named protein or belong to its complex
Resource: http://bioplex.hms.harvard.edu/

Genes (165):
ABHD15, ABL2, AFG2B, AGPAT3, ALB, ALOXE3, APBB2, ARFIP1, ARHGEF16, ARMC1, ARNT, ATF1, BBS1, BPNT1, C1orf94, C20orf96, CAPG, CAVIN1, CCAR2, CCDC117, CCNI2, CD207, CDK10, CDK3, CDKL3,
CFAP298, CFAP52, CHD1L, CHI3L1, CKAP5, CNN2, CPLX4, CSDE1, CSNK1D, CSNK1E, CSTF3, CYB5R3, CYP8B1, DCDC2B, DENND2D, DET1, DHX57, DNAJC13, DOCK5, DRG2, DSCR4, EDRF1, ENDOG, EP300, EPB42,
ESS2, EXOC3L2, F12, FAM187B, FCRL3, FLYWCH2, FOXC1, FOXRED1, FRMD8P1, FUZ, GAK, GANAB, GFAP, GK2, GMNN, GNA15, GPR6, H1-5, H3-7, HAO2, HBA2, HBB, HCFC2, HDLBP, HMCES,
HSF1, HSF2, HSPA2, HSPBP1, HTR1E, IER2, IFT70B, IL17RC, ILK, ILRUN, KBTBD4, KCNC4, KCND2, KCNJ10, KCNV2, KCTD15, KLHL10, KLHL34, KLHL36, LPGAT1, LRRC28, LRRC56, MAD1L1, MAP2K2, MAPRE2,
MAPT, MAVS, METTL21A, MIGA2, MPZL1, MVP, NDRG2, NFS1, NLRX1, NMNAT3, NOX5, NPAS1, NUS1, P3H3, PANK2, PDPK1, PIERCE1, PNPLA5, POC1A, POLE, PPEF1, PPP1R8, PRKACG, PRODH, PTGIR,
QRICH1, RCCD1, RNF25, RNF34, RPRD2, SAXO5, SERPINA1, SETMAR, SF3A1, SF3A2, SF3A3, SLC27A3, SNX20, SRP54, SSH3, SSMEM1, TAB1, TACC3, TAF6L, TBC1D23, TBCE, TCAP, THAP4, THSD4, TRIM16L,
TSPYL6, TSSK1B, TYSND1, TYW2, USP46, VANGL2, VILL, VSIG8, VSX1, VWA2, WDR37, WNK1, ZNF488, ZNF703, ZSCAN32
